# carboxypeptidase N deficiency

Organism: Homo sapiens
Source: Rat Genome Database disease ontology annotations
Evidence codes: EXP inferred from experiment; IAGP association of genotype and phenotype

A plasma protein metabolism disease characterized by low levels of carboxypeptidase N in the serum that may result in episodic angioedema, chronic urticaria, asthma and/or allergic hypersensitivity that has material basis in homozygous or compound heterozygous mutation in the CPN1 gene on chromosome 10q24.2.

Genes annotated directly (1):
- CPN1 (carboxypeptidase N subunit 1): EXP from CTD; IAGP from ClinVar; IAGP from OMIM; 1 more

Identifier: DOID:0111583
Synonyms: anaphylotoxin inactivator deficiency; CPND; deficiency of carboxypeptidase B
Parent terms: is a autosomal recessive disease; is a plasma protein metabolism disease; is a amino acid metabolic disorder
